GO term: cholesterol homeostasis
Species: Macaca mulatta
Database: Gene Ontology annotations
Description: Any process involved in the maintenance of an internal steady state of cholesterol within an organism or cell.
Identifier: GO:0042632
Parent terms: is a sterol homeostasis
Aspect: biological process
Evidence codes: IBA biological aspect of ancestor; IEA electronic annotation

Genes annotated directly: involved in, IEA (41):
- ABCA1 (ATP binding cassette subfamily A member 1)
- ABCA2 (ATP binding cassette subfamily A member 2)
- ABCA5 (ATP binding cassette subfamily A member 5)
- ABCB11 (ATP binding cassette subfamily B member 11)
- APOA1 (apolipoprotein A1)
- APOA4 (apolipoprotein A4)
- APOA5 (apolipoprotein A5)
- APOE (apolipoprotein E)
- DCTN1 (dynactin subunit 1)
- DGAT2 (diacylglycerol O-acyltransferase 2)
- EHD1 (EH domain containing 1)
- FABP3 (fatty acid binding protein 3)
- GRAMD1B (GRAM domain containing 1B)
- HDAC9 (histone deacetylase 9)
- HNF4A (hepatocyte nuclear factor 4 alpha)
- HSDL2 (hydroxysteroid dehydrogenase like 2)
- IL18 (interleukin 18)
- INSIG1 (insulin induced gene 1)
- LAMTOR1 (late endosomal/lysosomal adaptor, MAPK and MTOR activator 1)
- LCAT (lecithin-cholesterol acyltransferase)
- LDLRAP1 (low density lipoprotein receptor adaptor protein 1)
- LOC699486 (liver carboxylesterase 1)
- LOC717517 (group 10 secretory phospholipase A2)
- LRP5 (LDL receptor related protein 5)
- MED13 (mediator complex subunit 13)
- MYLIP (myosin regulatory light chain interacting protein)
- NPC2 (NPC intracellular cholesterol transporter 2)
- NR1D1 (nuclear receptor subfamily 1 group D member 1)
- OSBPL1A (oxysterol binding protein like 1A)
- PCSK9 (proprotein convertase subtilisin/kexin type 9)
- PLPP6 (phospholipid phosphatase 6)
- RAB7A (RAB7A, member RAS oncogene family)
- RALY (RALY heterogeneous nuclear ribonucleoprotein)
- RORA (RAR related orphan receptor A)
- SCARB1 (scavenger receptor class B member 1)
- SIRT1 (sirtuin 1)
- SOAT1 (sterol O-acyltransferase 1)
- SOAT2 (sterol O-acyltransferase 2)
- TMEM97 (transmembrane protein 97)
- TSKU (tsukushi, small leucine rich proteoglycan)
- VAPA (VAMP associated protein A)

Genes annotated directly: involved in, IEA; IBA (6):
ABCG8 LDAH LDLR LIPC LPL NPC1

Genes annotated directly: involved in, IBA; IEA (13):
- ANGPTL3 (angiopoietin like 3)
- CETP (cholesteryl ester transfer protein)
- TTC39B (tetratricopeptide repeat domain 39B)
- NR1H3 (nuclear receptor subfamily 1 group H member 3)
- APOA2 (apolipoprotein A2)
- NR1H4 (nuclear receptor subfamily 1 group H member 4)
- LIPG (lipase G, endothelial type)
- APOB (apolipoprotein B)
- EPHX2 (epoxide hydrolase 2)
- CYP7A1 (cytochrome P450 family 7 subfamily A member 1)
- ABCG1 (ATP binding cassette subfamily G member 1)
- ABCG4 (ATP binding cassette subfamily G member 4)
- ABCG5 (ATP binding cassette subfamily G member 5)

Genes annotated directly: involved in, IBA (12):
A0A5F8AAQ7 CYP39A1 CYP7B1 F6ZRF7 MTTP NPC1L1 NR1H2 PLA2G12B PNLIP PNLIPRP1 PNLIPRP2 PNLIPRP3
